GO term: regulation of defense response
Species: Mus musculus
Database: Gene Ontology annotations
Description: Any process that modulates the frequency, rate or extent of a defense response.
Identifier: GO:0031347
Parent terms: is a regulation of response to stress
Regulates: regulates defense response
Child terms with annotated genes: regulation of antimicrobial humoral response (12); regulation of cellular defense response (2); negative regulation of defense response (311); positive regulation of defense response (555); regulation of innate immune response (568); regulation of defense response to virus (73); regulation of inflammatory response (439); regulation of defense response to fungus (7); regulation of defense response to bacterium (20); regulation of behavioral fear response (18)
Aspect: biological process
Further genes annotated only to more specific terms: 965
Evidence codes: IEA electronic annotation

Genes annotated directly: involved in, IEA (9):
- Fbxl2 (F-box and leucine-rich repeat protein 2)
- Gbp2 (guanylate binding protein 2)
- Gbp2b (guanylate binding protein 2b)
- Gbp3 (guanylate binding protein 3)
- Gbp4 (guanylate binding protein 4)
- Gbp5 (guanylate binding protein 5)
- Gbp7 (guanylate binding protein 7)
- Gbp9 (guanylate-binding protein 9)
- Lacc1 (laccase domain containing 1)
